microRNA set: GO0005261 cation channel activity
Species: Mus musculus
Database: miEAA, miRWalk GO mature

microRNAs (10):
mmu-miR-34b-5p, mmu-miR-181a-5p, mmu-miR-15a-5p, mmu-miR-24-3p, mmu-miR-362-5p, mmu-miR-425-5p, mmu-miR-223-3p, mmu-miR-9-5p, mmu-miR-301b-3p, mmu-miR-7b-5p
